Disease: pre-eclampsia
Species: Mus musculus
Database: Rat Genome Database disease ontology annotations
Description: A hypertension occurring during pregnancy characterized by large amounts of protein in the urine (proteinuria) and edema, usually by the last trimester of pregnancy.
Identifier: DOID:10591
Synonyms: edema proteinuria hypertension gestosis; EPH complex; EPH Gestosis; gestational hypertension; hypertension induced by pregnancy; PEE
Parent terms: is a Pregnancy-Induced Hypertension
Child terms with annotated genes: mild pre-eclampsia (1); severe pre-eclampsia (16); eclampsia (1); Preeclamptic Toxemia (5); Preeclampsia/Eclampsia 4 (1); Preeclampsia/Eclampsia 5 (1)
Evidence codes: IAGP association of genotype and phenotype; IDA direct assay; IEP expression pattern; IMP mutant phenotype; ISO sequence orthology

Genes annotated directly (152):
- Ace: ISO from CTD PMID:17114810 | onset, ISO PMID:20044877
- Acvr2b: ISO PMID:27176145
- Add1: ISO PMID:19731222
- Agt: ISO PMID:20530295; ISO from CTD PMID:8513325; ISO PMID:8513325
- Akr1c18: ISO PMID:19681734 | treatment, ISO PMID:25876805
- Alb: severity, ISO PMID:21923989
- Alkbh5: ISO from CTD PMID:34995009
- Anxa5: ISO from CTD PMID:19837457
- Arhgap45: ISO from CTD PMID:26095815
- Arid1a: disease progression, ISO PMID:32529396
- Atp2b1: ISO PMID:36477942
- Atp2b2: ISO PMID:36477942
- Atp2b3: ISO PMID:36477942
- Atp2b4: ISO PMID:36477942
- C3: treatment, ISO PMID:23685261
- Calb1: ISO PMID:36477942
- Ccl5: ISO PMID:19617880
- Ccn3: ISO PMID:16675545
- Cd274: treatment, ISO PMID:27277012
- Cd40: ISO PMID:19221099
- Cd40lg: ISO PMID:23241952 | treatment, ISO PMID:26310940
- Cd46: susceptibility, ISO PMID:21445332
- Cebpa (CCAAT/enhancer binding protein alpha): ISO from CTD PMID:34398343
- Chi3l1: ISO PMID:18054022
- Clu: ISO PMID:15925890
- Cmklr1 (chemerin chemokine-like receptor 1): ISO from CTD PMID:34398343
- Corin (corin, serine peptidase): ISO from CTD
- Cp: ISO from CTD PMID:18679377
- Crebbp: ISO PMID:33625689
- Cst3: ISO PMID:18197549
- Cubn: ISO PMID:32682061
- Cyp11b2: ISO PMID:15569322
- Cyp24a1: ISO PMID:22871339; ISO PMID:36477942
- Cyp27b1: ISO PMID:22871339; ISO PMID:36477942
- Cyp2j6: ISO PMID:23155181
- Cyp2j9: ISO PMID:23155181
- Cyp2r1: ISO PMID:22871339; ISO PMID:32682061; ISO PMID:36477942
- Dab2ip: ISO PMID:25604087
- Ddah2 (DDAH family member 2, ADMA independent): ISO from CTD PMID:22285683
- Dnah8: ISO PMID:36477942
- Ebag9: ISO PMID:17845206
- Ebi3: ameliorates, ISO PMID:31203154
- Edn1: ISO from CTD PMID:25230003
- Edn2: ISO PMID:9015697
- Eed: ISO from ClinVar PMID:25741868
- Eif3d: ISO from CTD PMID:34520790
- Eng (endoglin): IEP PMID:23357179; ISO PMID:22763474 | severity, ISO PMID:23460287 | treatment, IDA PMID:20351341; ISO PMID:22308016
- Entpd1: ISO PMID:17469012
- Epas1: ISO PMID:11159352
- Ephx1: ISO from CTD PMID:11283205; ISO PMID:11283205
- Erbb2: ISO PMID:9158311
- Esr2 (estrogen receptor 2 (beta)): ISO PMID:15894829
- F2: severity, ISO PMID:16246971
- F2r: ISO PMID:12161502
- F3: ISO PMID:19736615
- F5: severity, ISO PMID:16246971
- Fabp4: ISO PMID:19573524
- Fas: susceptibility, ISO PMID:15695771; ISO PMID:30066360
- Fasl: susceptibility, ISO PMID:30066360
- Flt1: ISO PMID:15472115; ISO from CTD PMID:18679377; ISO PMID:22262697
- Gamt: ISO PMID:31991880
- Gata2: onset, ISO PMID:30659233
- Gatm: ISO PMID:31991880
- Gc: ISO PMID:32682061
- Gnas: ISO from ClinVar PMID:11600516
- Gpx1: ISO PMID:18852388; ISO PMID:20303587; ISO PMID:28705740
- Gpx3: ISO PMID:18852388; ISO PMID:20303587; ISO PMID:28705740
- Gpx4: ISO PMID:18852388; ISO PMID:20303587
- Gsn: disease progression, ISO PMID:24239294
- Gstp1: susceptibility, ISO PMID:11826024
- H19: ISO PMID:29522949 | ameliorates, ISO PMID:31203154
- H2-Ab1: susceptibility, ISO PMID:10960630
- H2-Q1 (histocompatibility 2, Q region locus 1): susceptibility, ISO PMID:19727231; ISO PMID:33126849
- Hif1a: ISO PMID:22840297
- Hmox1: ISO from CTD PMID:22197494
- Hnf1a: susceptibility, ISO PMID:31825269
- Hp: ISO PMID:17220952 | severity, ISO PMID:16879055
- Hsd11b1: susceptibility, ISO PMID:23659736
- Icam1: treatment, ISO PMID:21830843
- Il1rn: ISO PMID:21126355
- Il6: ameliorates, ISO PMID:31203154
- Inhba: ISO from CTD PMID:17332518
- Iscu: ISO PMID:22840297
- Itga4: ISO PMID:10694336
- Itgam (integrin alpha M): ISO PMID:18437152; ISO PMID:32014817; ISO PMID:33539617
- Itpr1: ISO PMID:36477942
- Itpr2: ISO PMID:36477942
- Itpr3: ISO PMID:36477942
- Kcnn4: ISO PMID:23261940
- Kiss1: ISO PMID:16952198
- Lcn2 (lipocalin 2): ISO PMID:23957217
- Lep: ISO PMID:16021089
- Lepr: ISO PMID:16021089
- Mbd5: ISO from ClinVar PMID:25741868
- Mir126a: ISO PMID:30659233
- Mir144 (microRNA 144): ISO PMID:25017274
- Mir148a: ameliorates, ISO PMID:31203154
- Mir152: ISO PMID:31114978
- Mir155: ISO PMID:28700503
- Mir15b: ISO PMID:25017274
- Mir193a: ISO PMID:25017274
- Mir204: ISO PMID:25017274
- Mir210: ISO PMID:22840297; ISO PMID:25017274; ISO PMID:28700503 | disease progression, ISO PMID:27746364 | severity, ISO PMID:21388517
- Mir216a: ameliorates, ISO PMID:31203154
- Mir25: ISO PMID:25017274
- Mir296: ISO PMID:25017274
- Mir32: ISO PMID:25017274
- Mir335: ISO PMID:25017274
- Mir423: ISO PMID:30587375
- Mir668: ISO PMID:25017274
- Mmp2: ISO PMID:17083831
- Mmp9: IMP PMID:23776237; ISO PMID:17083831
- Nos3: treatment, ISO PMID:29250138
- Nr1h3: ISO PMID:20655109 | exacerbates, ISO PMID:28352810
- Nsd1: ISO from ClinVar PMID:12464997
- Ogg1: ISO PMID:36477942
- Pdcd1: ISO PMID:27277012 | treatment, ISO PMID:27277012
- Pde5a: ISO PMID:18538317
- Peg10: ISO PMID:22137777; ISO PMID:25526181 | onset, ISO PMID:37464405
- Pgf: ISO PMID:20720407; ISO PMID:21756887
- Plaur: ISO PMID:21722073
- Pml: ISO PMID:20228380
- Pparg: ISO PMID:15562025; ISO from CTD PMID:34995009
- Proc: ISO PMID:9065198
- Ptpn2: disease progression, ISO PMID:27746364
- Rarres2: ISO from CTD PMID:34398343
- Rbp4: ISO PMID:21299359 | disease progression, ISO PMID:21173508
- Robo1: ISO PMID:22262697
- Robo4: ISO PMID:22262697
- Ryr1: ISO PMID:36477942
- Ryr2: ISO PMID:36477942
- Ryr3: ISO PMID:36477942
- S100g: ISO PMID:36477942
- Scnn1a: ISO from CTD PMID:16555725
- Serpine1: ISO PMID:16952198; ISO from CTD PMID:18679377
- Serpinf2: ISO PMID:1334334
- Slc12a2: ISO from ClinVar PMID:25741868
- Slc2a1 (solute carrier family 2 (facilitated glucose transporter), member 1): ISO PMID:22840297
- Sos1: ISO from ClinVar PMID:17143282
- Stox1: ISO PMID:15806103; ISO PMID:23357179
- Tbck: ISO from ClinVar PMID:25741868
- Tfpi: ISO PMID:10078579
- Timp1 (tissue inhibitor of metalloproteinase 1): ISO PMID:17083831
- Tlr3 (toll-like receptor 3): ISO PMID:19779466
- Tlr4: ISO PMID:16157088
- Tnf: ISO PMID:15901845 | ameliorates, ISO PMID:31203154
- Tnfrsf1b: ISO PMID:21505354
- Trpv5: ISO PMID:36477942
- Trpv6: ISO PMID:36477942
- Uts2: ISO PMID:15866083
- Vdr: ISO PMID:22871339; ISO PMID:32682061; ISO PMID:36477942
- Vegfa: ISO PMID:16517614; ISO PMID:22840297

Genes annotated directly: IAGP from MouseDO (7):
- Asb4 (ankyrin repeat and SOCS box-containing 4)
- Apela (apelin receptor early endogenous ligand)
- Ido1 (indoleamine 2,3-dioxygenase 1)
- Notch2 (notch 2)
- Cdkn1c (cyclin dependent kinase inhibitor 1C)
- Ptgs1 (prostaglandin-endoperoxide synthase 1)
- Comt (catechol-O-methyltransferase)

Shown not to apply (2):
- Cd46 : no association, ISO PMID:25710174
- Stox1 : no association, ISO PMID:17617193

Further genes annotated to more specific terms (12):
Ren1, Apex1, Eef1a2, Hfe, Asxl3, Acvr1, Ahsp, Pecam1, Lnpep, Erap1, Col4a2, Adamts13
